ZNF273 (zinc finger protein 273)
Homo sapiens, ChEA3 tissue library, brain

Content: genes co-expressed with the factor in samples of this tissue

Co-expressed genes (300):
RP11-312B18.1, OR7E33P, RP11-169K19.1, RP11-145A3.4, RP11-697N18.2, OR8B4, EIF4A1P3, OR8B6P, BTBD19, AC011406.2, KLHL2P1, PIK3R4, BNIP3P40, RSL24D1P8, PCF11, LGALS2, TWF1P1, PPIG, PRSS37, CTB-50L17.2, RPL35AP23, RP13-401N8.3, PABPC1P10, GSTCD, SUMO4,
PHB1P12, RP11-760D2.13, MTCO3P19, RP11-136F16.2, CA5A, RP11-659G9.1, KICS2, IGLL1, RP11-737F10.1, SLC25A6P3, HMGB2, MTND4P32, RPL23AP58, CLLU1, RP11-65B23.5, RP4-814D15.2, BARD1, H1-2, AP006285.1, AP006285.2, KIN, GCNT3, KCNK6, FAM90A6P, RP11-769N22.2,
SCLY, AC008132.13, MORF4L1P7, MTND3P12, ARL2BPP8, MTCO2P32, RP11-15J23.1, RP11-191A15.1, RP11-424E7.5, MACC1, METTL8, FTH1P14, KIAA0232, BTBD7P1, AC007557.5, PUS1, ORC6, ZNF26, RPL35P9, RP11-814M22.2, MTCO3P42, MTND3P9, RP11-93B21.1, CD226, MTCO2P1,
HNRNPDLP1, NANOG, OR6M3P, RP5-837O21.8, ZNF121, OR9Q2, RP11-200A13.3, AC000362.1, RP11-72I2.1, TRBV17, NDUFB9P3, MTATP6P21, ZNF646P1, RP11-438N5.4, RBMY2EP, RP11-191A15.2, RP11-359P18.2, RBMX2P4, OR10S1, TRBV12-1, RP11-161P17.2, RP11-129G17.2, RP5-1051D14.2, IGLV7-35, RP13-526J3.1,
RBMY2BP, RP4-593A12.1, ELOCP14, ELOCP7, RP11-583F24.6, OR13C8, UBE2V1P7, RP11-89M20.1, CTD-2535P7.2, CHST12, TRAJ22, TRAJ18, RP11-157B13.1, RP11-157B13.14, OR4A19P, OR4B2P, RP11-715F10.6, CEACAMP4, RBMY2AP, RBMY2CP, RBMY2DP, TEX13A, TRAJ20, RP11-657G5.2, AL133475.1,
USP17L10, OR8U3, RP11-1J4.1, RP11-388E23.3, RP11-341G2.3, CTD-2230M5.1, TRAJ41, OR2AS1P, RBMY2OP, RP11-312A15.1, RBMY2XP, RP11-358D17.1, TRBV16, RP11-432M8.7, RP11-76E17.1, RP11-37O16.8, CDY14P, CDY23P, RP11-321E2.7, RP11-27G13.4, RP11-573M3.4, RP4-710L4.2, IGHV3OR16-15, RP11-129I12.3, UBA52P9,
ALDH7A1P4, USP9YP18, RP11-89A16.1, RP11-665E10.1, RP11-359H3.4, RP11-170L9.1, POTEB2, AC010468.3, TSPY12P, TRAJ14, MRPS18BP1, MTND4P2, RP11-428F18.2, IGKV2-19, RP11-609L23.3, RP11-510D21.2, CDY17P, RP13-644M16.4, RP11-321E2.6, RP11-379J13.1, RP1-169P22.2, POM121L12, TRAJ9, RP11-21I4.4, RPS27AP14,
GRAMD4P1, AC010086.1, TRBJ1-4, RP11-347H15.6, RP11-15D14.2, AC016696.1, OR5H2, ABC12-47043100G14.2, RP5-859I17.2, TSPY22P, HLA-DQB3, TRAJ37, RP11-164O23.5, IGHV3OR15-7, KSR1P1, GS1-115M3.4, TSPY9, AC009161.1, MTND4LP2, RP11-11N6.1, RP11-32B5.4, RP11-19P22.3, RP11-160K17.1, LA16C-60G3.5, IGLVV-58,
OR4A50P, CDY5P, CDY9P, RP11-483E23.10, AC092601.1, OR4L1, MTND1P31, RPEP5, RP11-1030E3.2, RP11-782E2.2, IGHVII-53-1, USP9YP12, RP11-432M8.4, RAB9AP4, MRPS17P5, RP11-373F14.2, ELOCP10, ELOCP34, RP11-632K21.6, AC136352.1, IGKV2-26, RP11-536C10.2, H2ACP1, AC010141.6, RP11-432L12.1,
PNPLA4P1, ELOCP4, GS1-466O4.5, RP11-485B17.12, RP11-139F9.1, HMGN1P6, LL22NC03-88E1.18, MTND1P7, RP11-340I6.11, OR9I3P, RPL31P9, RP11-463J7.3, FABP5P13, LRRC34P2, CTD-2054H24.1, RP11-284H12.1, IGHD3OR15-3A, IGHD3OR15-3B, IGHVII-22-1, RP1-93L7.4, IGHVII-49-1, RP11-706C16.13, IGHVIII-67-3, CRIPTOP1, AC006445.1,
RPS27P1, RP11-27G13.5, ELOCP24, RP11-118E9.1, AC007136.1, RP4-562D20.2, PIGQP1, RARRES2P9, IGHVIII-5-2, RP11-762J3.1, CTC-550B14.10, RP11-438F14.10, AC003958.6, AC010141.1, RCC2P2, RP11-105L10.1, CTC-788C1.2, RP5-905H7.6, RAB9AP2, TRAJ28, LSM1P2, RP11-686N4.1, TRAJ4, RP11-566H16.1, RP11-373D7.1,
DEFB108A, KRTAP25-1, PHKG1P4, AC010655.1, IGLVVI-22-1, RP11-5P18.11, RP11-75N20.2, RP11-268G12.2, RP11-167H9.1, RP11-98F19.1, RP11-472E5.3, IGKV7-3, OR5L1, MTCYBP6, OR2AS2P, RP11-380I20.2, IGKV3OR2-5, RP11-983G14.5, RP3-433G13.1, IGLV3-6, AC010086.5, RP6-166C19.22, RP11-774G5.1, IGHVII-65-1, CST2P1
